Organism: Homo sapiens
Source: miEAA, miRTarBase mature

microRNAs (15):
- hsa-miR-761
- hsa-miR-6722-3p
- hsa-miR-7109-5p
- hsa-miR-328-5p
- hsa-miR-6887-5p
- hsa-miR-6795-5p
- hsa-miR-3619-5p
- hsa-miR-6510-5p
- hsa-miR-634
- hsa-miR-1909-3p
- hsa-miR-6825-5p
- hsa-miR-4530
- hsa-miR-214-3p
- hsa-miR-3144-5p
- hsa-miR-6885-5p

microRNA set: BCAM
